# papilledema

Organism: Homo sapiens
Source: Harmonizome dataset DISEASES Text-mining Gene-Disease Association Evidence Scores
Set type: disease
Association: gene-disease associations from automated text-mining of biomedical literature
Measurement: association by text-mining

Genes (70):
- IGLV1-40 (immunoglobulin lambda variable 1-40)
- IGLV1-44 (immunoglobulin lambda variable 1-44)
- SCAND2P (SCAN domain containing 2 pseudogene)
- IK (IK cytokine)
- IGKV1D-42 (immunoglobulin kappa variable 1D-42 (non-functional))
- CRLF1 (cytokine receptor like factor 1)
- FRMD7 (FERM domain containing 7)
- PTGDS (prostaglandin D2 synthase)
- GFAP (glial fibrillary acidic protein)
- GSAP (gamma-secretase activating protein)
- FLNA (filamin A)
- SLC12A3 (solute carrier family 12 member 3)
- MINK1 (misshapen like kinase 1)
- RHOA (ras homolog family member A)
- F5 (coagulation factor V)
- CD79A (CD79a molecule)
- RD3 (RD3 regulator of GUCY2D)
- PIGA (phosphatidylinositol glycan anchor biosynthesis class A)
- MTHFR (methylenetetrahydrofolate reductase)
- IGFBP3 (insulin like growth factor binding protein 3)
- LONP1 (lon peptidase 1, mitochondrial)
- CYS1 (cystin 1)
- PRB3 (proline rich protein BstNI subfamily 3)
- SERPINC1 (serpin family C member 1)
- ARSB (arylsulfatase B)
- ENPEP (glutamyl aminopeptidase)
- GNB1 (G protein subunit beta 1)
- IL1RN (interleukin 1 receptor antagonist)
- DPYSL5 (dihydropyrimidinase like 5)
- VEGFA (vascular endothelial growth factor A)
- BTD (biotinidase)
- PROS1 (protein S)
- F2 (coagulation factor II, thrombin)
- CD79B (CD79b molecule)
- ASS1 (argininosuccinate synthase 1)
- TSHR (thyroid stimulating hormone receptor)
- SYP (synaptophysin)
- IGF1 (insulin like growth factor 1)
- GHR (growth hormone receptor)
- TKT (transketolase)
- RICTOR (RPTOR independent companion of MTOR complex 2)
- AFF2 (ALF transcription elongation factor 2)
- CORT (cortistatin)
- IDUA (alpha-L-iduronidase)
- LAX1 (lymphocyte transmembrane adaptor 1)
- ENO2 (enolase 2)
- PRL (prolactin)
- TP63 (tumor protein p63)
- NDUFA5 (NADH:ubiquinone oxidoreductase subunit A5)
- PTH (parathyroid hormone)
- ACE (angiotensin I converting enzyme)
- IFNA2 (interferon alpha 2)
- WDFY2 (WD repeat and FYVE domain containing 2)
- HP (haptoglobin)
- HPR (haptoglobin-related protein)
- CD99 (CD99 molecule (Xg blood group))
- REN (renin)
- IL11 (interleukin 11)
- SOST (sclerostin)
- LARS1 (leucyl-tRNA synthetase 1)
- CACNA1A (calcium voltage-gated channel subunit alpha1 A)
- NLRP3 (NLR family pyrin domain containing 3)
- AVP (arginine vasopressin)
- OAT (ornithine aminotransferase)
- MAP4 (microtubule associated protein 4)
- NF1 (neurofibromin 1)
- TRH (thyrotropin releasing hormone)
- ALPG (alkaline phosphatase, germ cell)
- ALPP (alkaline phosphatase, placental)
- ALPL (alkaline phosphatase, biomineralization associated)
